Organism: Homo sapiens
Source: Harmonizome dataset GeneRIF Biological Term Annotations
Set type: biological term
Association: gene-biological term associations from literature-supported statements describing functions of genes
Measurement: association by literature curation

Genes (1478):
AARS1, AARS2, ABCA1, ABCA4, ABCB1, ABCC2, ABCC4, ABCC9, ABCG2, ABCG5, ABCG8, ABL1, ABO, ACADS, ACE, ACKR1, ACP1, ACRBP, ACTA1, ACTA2, ACTG1, ACTN1, ACTR8, ACVR1, ACVRL1,
ADAM10, ADAM17, ADAMTS13, ADAMTSL4, ADARB1, ADH7, ADIPOQ, ADM, ADNP, ADORA2B, ADRA2A, ADRB2, AFG3L2, AGER, AGFG1, AGPAT2, AGT, AHR, AHSG, AKAP4, AKR1C1, AKR1C2, AKT1, ALAS2, ALB,
ALDH2, ALDH3A2, ALDH5A1, ALDH7A1, ALG6, ALK, ALPL, ALS2, AMELX, AMN, ANG, ANGPT2, ANKH, ANO10, ANO5, ANXA2, AOC3, APAF1, APC, APEX1, APLN, APOA1, APOA4, APOB, APOBEC3F,
APOBEC3G, APOE, APOL1, APP, AQP3, AR, ARHGAP4, ARHGEF11, ARHGEF2, ARX, ASPM, ATM, ATN1, ATP1A2, ATP1A3, ATP2C1, ATP4B, ATP7A, ATP7B, ATR, ATXN10, ATXN3, ATXN8, AUH, AURKA,
AURKB, AVP, AVPR2, AZF1, B2M, B3GNT8, B4GALNT2, BACE1, BAG3, BAK1, BANF1, BARX1, BAX, BCAR4, BCHE, BCKDHA, BCL2, BCL2L1, BCO1, BCS1L, BDNF, BEST1, BFSP2, BGLAP, BHMT2,
BIK, BIN1, BIRC2, BIRC3, BIRC5, BMI1, BMP4, BMPER, BMPR1A, BMPR2, BNIP3, BPIFA1, BRAF, BRCA1, BRCA2, BRINP1, BRIP1, BRK1, BRMS1, BSCL2, BSND, BST2, BTK, BUB3, C19orf12,
C1GALT1C1, C3, C5AR1, C9orf72, CA9, CACNA1A, CACNA1C, CACNA1F, CACNA2D1, CACNB4, CADM3, CASK, CASP10, CASP3, CASP8, CASQ2, CASR, CAT, CAVIN1, CBL, CBLB, CBX1, CBX3, CCL5, CCN2,
CCN5, CCND1, CCNE1, CCR1, CCR3, CD209, CD247, CD276, CD36, CD3D, CD3E, CD4, CD40, CD40LG, CD46, CD47, CD59, CD80, CD83, CD86, CDAN1, CDC25A, CDC73, CDH1, CDH13,
CDH3, CDK1, CDK5R1, CDK5RAP3, CDK9, CDKN1A, CDKN1B, CDKN2A, CDKN2B, CEBPA, CEBPB, CENPE, CEP135, CEP290, CERK, CERS2, CETP, CFH, CFI, CFLAR, CFTR, CGA, CGGBP1, CHD7, CHEK2,
CHGA, CHIT1, CHM, CHMP2B, CHRM1, CHRM2, CHRM3, CHRNA5, CHRNB4, CHRNG, CHST14, CHST6, CIRBP, CISH, CKAP4, CKM, CKMT1B, CLASP2, CLCN1, CLCN5, CLCN7, CLCNKB, CLDN16, CLDN19, CLDN5,
CLN3, CLPP, CNBP, CNGA1, CNTROB, COG6, COL10A1, COL18A1, COL1A1, COL1A2, COL2A1, COL3A1, COL4A3, COL4A4, COL4A5, COL6A1, COL6A2, COL7A1, COL8A2, COPS5, COPS8, COPZ1, COPZ2, CPT1B, CRB1,
CREB1, CREBZF, CREM, CRHR1, CRP, CRTC1, CRYAA, CRYAB, CRYBB2, CRYGD, CSF1R, CSF2RB, CSMD1, CSNK1D, CST3, CTDP1, CTNNA1, CTNNB1, CTRC, CTSB, CTSK, CTSL, CTSV, CUBN, CUL3,
CUX1, CX3CR1, CXCL1, CXCL12, CXCL13, CXCL8, CXCR1, CXCR2, CXCR4, CXCR5, CYB5R3, CYBB, CYGB, CYLD, CYP11A1, CYP11B1, CYP17A1, CYP19A1, CYP1A1, CYP21A1P, CYP21A2, CYP27A1, CYP2A6, CYP2C19, CYP2C8,
CYP2C9, CYP2D6, CYP2E1, CYP3A4, CYP4V2, CYP7A1, DAP3, DAPK1, DBH, DBR1, DCLRE1C, DCTN1, DCTN2, DCX, DDC, DDIT4, DDT, DDX6, DEFA1B, DEFA5, DEFB103B, DES, DGUOK, DHCR7, DHFRP1,
DHX9, DICER1, DISC1, DLAT, DLL4, DMAP1, DMD, DMPK, DNAJC19, DNM1L, DNM2, DOCK2, DOK7, DPAGT1, DPY19L2, DPYD, DRD2, DRD4, DSC2, DSG3, DSP, DSPP, DUOX2, DUSP1, DUSP4,
DUSP5, DYNLT2, DYSF, E2F1, EARS2, ECE2, EDA, EDN1, EEA1, EGF, EGFR, EGR1, EHMT1, EIF2AK2, EIF2AK3, EIF2B2, EIF2S3, EIF3A, EIF4A3, EIF4EBP1, EIF5A, EIF6, ELK1, ELMO1, ELN,
ELP3, EMD, ENG, ENO2, ENPP2, EOMES, EPO, EPS15, ERBB2, ERBB3, ERCC1, ERCC5, ERCC6, ERG, ESR1, ESR2, ETF1, ETFDH, ETS2, ETV6, EVC, EVC2, EXOC5, F11, F12,
F13A1, F13B, F2, F2R, F2RL1, F2RL2, F2RL3, F3, F5, F7, F8, FAM161A, FAM20A, FANCD2, FAS, FASLG, FAT1, FBN1, FBXO7, FCGR2A, FERMT1, FERMT3, FGA, FGB, FGF10,
FGF14, FGF21, FGF23, FGF3, FGF7, FGFR1, FGFR2, FGFR3, FGG, FH, FIG4, FKBP10, FKBP5, FKRP, FLCN, FLG, FLI1, FLNA, FLNB, FLT1, FLT3, FLT4, FLVCR1, FMO3, FMR1,
FN1, FOLR1, FOS, FOXC1, FOXC2, FOXL2, FOXM1, FOXO1, FOXO3, FOXP3, FPR1, FREM1, FREM2, FRMD7, FSHR, FTL, FURIN, FUS, FXN, FYN, G6PC3, G6PD, GAB2, GAD1, GADD45G,
GALK1, GALNT3, GAPDHS, GARS1, GAS6, GATA2, GATA3, GATA6, GBA1, GCDH, GCH1, GCK, GCKR, GDAP1, GFAP, GH1, GHR, GHRL, GJA1, GJA3, GJB1, GJB2, GJB6, GLA, GLB1,
GLI3, GLUL, GMEB1, GNA12, GNAQ, GNAS, GNPTAB, GNRHR, GORAB, GP1BA, GP6, GPC3, GPR101, GREM1, GRK1, GRN, GSC, GSDME, GSK3B, GSTM1, GSTM3, GSTP1, GSTT1, GTF2I, GUCA1A,
GUCY2D, H19, H2AX, H4C16, HAS2, HAVCR2, HAX1, HBA1, HBA2, HBB, HBEGF, HBG2, HCN4, HDAC6, HERC2, HEXA, HEXB, HEXIM1, HFE, HGD, HGF, HIF1A, HINFP, HIP1, HJURP,
HLA-DPB1, HLA-DRA, HLA-DRB3, HLA-G, HMGA1, HMGA2, HMGB1, HMGCL, HMOX1, HNF1A, HNF4A, HNRNPK, HOPX, HOXA13, HOXB13, HOXC10, HOXD13, HP, HPR, HPRT1, HPSE, HR, HRAS, HRH2, HRH4,
HSD11B2, HSD17B10, HSD17B3, HSD3B7, HSP90AB1, HSPA5, HSPD1, HSPG2, HTN3, HTR3A, HTRA1, HTT, HUWE1, ICAM1, IDH1, IDO1, IDS, IER3IP1, IFIH1, IFITM5, IFNA1, IFNAR1, IFNB1, IFNG, IFNL1,
IFNL3, IGF1, IGF1R, IGF2, IGF2BP1, IGFALS, IGFBP7, IGH, IGHMBP2, IHH, IKBKG, IL10, IL12A, IL13, IL15, IL17A, IL18, IL1B, IL1R1, IL1RN, IL21, IL32, IL36RN, IL4, IL5,
IL6, IMPACT, INHBA, INS, INSIG1, INTS6P1, IQSEC2, IRAK1, IRAK3, IRF3, IRF5, IRF6, IRS1, ISCU, ITGA2B, ITGA4, ITGA9, ITGAM, ITGAV, ITGB1, ITGB2, ITGB3, ITGB4, ITM2B, ITPR1,
JAG1, JAK2, JBS, JPH3, JUN, JUP, KANSL1, KAT2B, KCNA1, KCNA5, KCNG4, KCNH2, KCNJ10, KCNJ11, KCNJ13, KCNJ2, KCNJ6, KCNMA1, KCNMB1, KCNQ1, KCNQ2, KCNQ3, KCNQ4, KDM5C, KDR,
KHDC3L, KHDRBS1, KIF21A, KIF2A, KIF2C, KIT, KITLG, KLF1, KLF4, KLF6, KLRK1, KMT2A, KPNB1, KRAS, KRT1, KRT10, KRT12, KRT14, KRT16, KRT5, KRT6A, KRT9, L1CAM, LAMB2, LAMP2,
LARS1, LARS2, LBR, LCAT, LCK, LDLR, LDLRAP1, LEF1, LEP, LETM1, LHCGR, LIG3, LINC01587, LIPH, LMAN1, LMNA, LMO2, LOC643387, LOXL1, LPL, LRIG1, LRP1, LRP5, LRP6, LRPAP1,
LRRK2, LTBP2, LTBR, LVRN, LYRM1, LYZ, MAD2L1, MAGEH1, MAK, MAP2K1, MAP3K1, MAPK1, MAPK14, MAPK3, MAPK8, MAPK9, MAPT, MARCHF5, MAT1A, MATN3, MBL2, MC1R, MCFD2, MCM3AP, MCM4,
MCPH1, MDM2, MECP2, MED21, MEF2A, MEFV, MEN1, MET, MFN2, MFRP, MGAT5, MGMT, MICA, MICB, MID1, MIEF2, MIF, MIR129-2, MIR139, MIR143, MIR145, MIR146A, MIR148A, MIR155, MIR15B,
MIR16-1, MIR17, MIR17HG, MIR200A, MIR204, MIR205, MIR21, MIR211, MIR221, MIR222, MIR223, MIR23B, MIR24-2, MIR31, MIR34A, MIR379, MIR96, MIR99A, MITF, MLH1, MLXIP, MME, MMP1, MMP2, MMP3,
MMP7, MMP9, MPL, MPO, MPZ, MRE11, MRPS16, MRTFA, MSH2, MSH3, MSH6, MSLN, MSTN, MSX1, MT-ND1, MT-ND5, MT-TI, MT-TL1, MT-TS1, MTA1, MTHFR, MTM1, MTOR, MTRR, MTTP,
MUC1, MUC13, MUSK, MUTYH, MVK, MYB, MYBPC1, MYC, MYCN, MYH7, MYH8, MYH9, MYO18B, MYO6, MYOM1, MYOZ2, NAMPT, NAT1, NBN, NCAM1, NCF1, NCOA3, NCSTN, NDRG1, NDRG2,
NDUFS4, NDUFV1, NEB, NECTIN4, NEDD9, NEFL, NEFM, NEU1, NEU2, NEWENTRY, NF1, NF2, NFE2L2, NFKB1, NFKB2, NFKBIA, NFKBIZ, NGF, NGFR, NHERF1, NIPA2, NKX2-1, NKX3-1, NKX6-1, NLK,
NLRC4, NLRP3, NLRP7, NME8, NMNAT2, NOD2, NOG, NOS2, NOS3, NOTCH1, NOTCH2, NOTCH3, NOX1, NOX4, NOX5, NPC1, NPFFR2, NPHP3, NPHS2, NPM1, NPPB, NPPC, NQO1, NR0B1, NR1I2,
NR3C1, NR3C2, NR4A1, NR4A2, NR4A3, NR5A1, NRL, NRP1, NSD1, NTRK1, NUDT1, NUP153, OAZ1, OCA2, OCRL, OGG1, OLR1, OPA1, OPRK1, OPTN, ORAI1, OTC, OTUD4, P2RX1, P2RX7,
P2RY12, P3H2, P4HB, PABPC1P2, PABPN1, PAFAH1B1, PAH, PAM, PANK2, PARP1, PAX6, PBX1, PCDH15, PCNA, PCSK6, PCSK9, PDCD4, PDE4D, PDGFB, PDGFRA, PDGFRB, PDIA3, PDK2, PDPN, PDSS1,
PDYN, PER1, PEX11B, PEX13, PEX16, PEX6, PF4, PGA5, PGC, PGK1, PGR, PHB1, PHC3, PHEX, PHF21A, PHGDH, PHOX2B, PID1, PIEZO1, PIGA, PIGM, PIGN, PIK3CA, PIK3R1, PINK1,
PITX2, PKD1, PKD1L2, PKLR, PKM, PKP2, PLA2G5, PLAAT3, PLAGL2, PLAT, PLAU, PLAUR, PLCB1, PLCB4, PLCE1, PLD1, PLG, PLK3, PLN, PLOD2, PLP1, PML, PMM2, PMP22, PMS2,
PNKD, PNP, POC1A, POLB, POLE, POLG, POLH, POLR2A, POMP, POMT1, PON1, PON2, POR, PPARD, PPARG, PPARGC1A, PPARGC1B, PPID, PPP1R12A, PPP2CA, PPP4R1, PPT1, PQBP1, PRDM2, PRDM5,
PRDX1, PRDX2, PRDX3, PRKAB1, PRKAR1A, PRKCA, PRKCD, PRKCG, PRKD3, PRKG2, PRKN, PRL, PRNP, PROC, PROM1, PROP1, PROS1, PRPF19, PRPF31, PRPF8, PRPH2, PRPS1, PRRT2, PRSS1, PRSS21,
PRX, PSAP, PSEN1, PSIP1, PSMB8, PSMC5, PSMD8, PTAFR, PTBP1, PTCH1, PTEN, PTGER3, PTGER4P3, PTGS1, PTGS2, PTHLH, PTK2, PTPN1, PTPN11, PTPN22, PTPN6, PTPRC, PTS, PTTG1, PTX3,
PUS10, PVALB, PYCR1, PYGM, PYY, RAB11FIP2, RAB1A, RAB27A, RAD52, RAF1, RAG1, RALGDS, RANBP2, RAP1A, RARA, RASA1, RB1, RBM15, RBP3, RDH11, RDH5, RECK, RELA, REN, REST,
RET, RETN, RFT1, RGS2, RHD, RHO, RHOA, RHOBTB2, RHOC, RHOG, RIOK2, RLBP1, RMND1, RMRP, RNASEL, RNF168, RNF213, RNF216, ROM1, RORA, RP2, RPA1, RPE65, RPGR, RPS14,
RRM2, RRM2B, RS1, RTN3, RUNX1, RUNX1T1, RUNX2, RUNX3, RYR1, S100A12, S100A9, S100B, S100G, SAA1, SACK1A, SACK1H, SAG, SALL4, SAMHD1, SARM1, SCGB1A1, SCML1, SCN1A, SCN2A, SCN4A,
SCN5A, SCN9A, SCNN1A, SCNN1B, SCNN1G, SCO2, SDC2, SDHA, SDHAF1, SDHAF2, SDHB, SDHC, SDHD, SEC23B, SECISBP2, SELP, SELPLG, SEPTIN12, SEPTIN4, SERAC1, SERPINB4, SERPINB5, SERPINC1, SF3B4, SFN,
SFRP1, SFRP4, SFTPA1, SFTPB, SFTPD, SGCE, SH2D1A, SH3GL1, SH3GLB1, SHANK3, SHC1, SHC3, SHH, SHOX, SIGMAR1, SIL1, SIM2, SIRT1, SKP2, SLC11A2, SLC12A3, SLC16A1, SLC16A2, SLC19A2, SLC22A4,
SLC25A13, SLC26A2, SLC26A4, SLC26A8, SLC27A4, SLC29A3, SLC2A2, SLC2A4, SLC2A9, SLC30A10, SLC35C1, SLC37A4, SLC39A13, SLC39A4, SLC40A1, SLC4A1, SLC4A11, SLC4A4, SLC5A1, SLC6A4, SLC6A8, SLC75A1, SLURP1, SMAD2, SMAD3,
SMAD4, SMARCA2, SMARCB1, SMARCE1, SMC1A, SMC3, SMN1, SMO, SMS, SNAI1, SNCA, SNRNP200, SOCS3, SOD1, SOD2, SOST, SOX10, SOX2, SOX4, SOX5, SOX9, SP1, SPATA16, SPHK1, SPI1,
SPINK1, SPINK5, SPP1, SPPL2B, SPTLC1, SRC, SRD5A2, SREBF1, SRP14, SSTR2, ST14, ST3GAL4, ST3GAL6, STAT1, STAT3, STING1, STK11, STK17B, STK32B, STK4, STRA6, STRADA, STS, STUB1, STX11,
STX1A, STXBP1, STXBP2, SULT1A3, SUMO1, SUZ12, SYCP3, SYK, SYNE1, SYNGAP1, SYP, TACC3, TACSTD2, TAF2, TAFAZZIN, TAGLN, TARDBP, TARS2, TBK1, TBP, TBX1, TBX3, TBX5, TCF3, TCF7L1,
TCF7L2, TCIRG1, TCL1A, TDRD3, TECTA, TEK, TERT, TFAM, TFAP2A, TFAP4, TFG, TFPI, TFPI2, TFR2, TFRC, TG, TGFB1, TGFB2, TGFBI, TGFBR2, TGM1, THBD, THRB, TIA1, TIAL1,
TICAM1, TIMP1, TIMP2, TK1, TLE1, TLE4, TLE5, TLR2, TLR3, TLR4, TLR5, TLR7, TM4SF5, TMC1, TMEM243, TNC, TNF, TNFRSF11A, TNFRSF11B, TNFRSF1A, TNFRSF9, TNFSF10, TNFSF11, TNFSF14, TNNC1,
TNNI1, TNNI3, TNNT2, TOR1A, TOR1AIP1, TP53, TP63, TP73, TPM1, TPM2, TPM3, TPMT, TPO, TRAC, TRAP1, TREM2, TREX1, TREX2, TRH, TRPC1, TRPC4, TRPM1, TRPM8, TRPV4, TRPV5,
TSC1, TSC2, TSHR, TSN, TSPO, TST, TTK, TTN, TTPA, TTR, TUBB3, TULP1, TWIST1, TWNK, TXN, TXNIP, TYMP, TYR, TYROBP, UBB, UBE3A, UBE3B, UBR1, UBR2, UCHL1,
UCN2, UCP1, UCP2, UCP3, UGDH, UGT1A1, UGT2B17, ULBP1, ULBP2, UMOD, UMPS, UNC13D, UOX, USH2A, UTP3, VAPB, VCAN, VCP, VDAC1, VDAC3, VDR, VEGFA, VHL, VIM, VIPR1,
VKORC1, VMA21, VPS35, VRK1, VSX2, VWF, WAS, WEE1, WFS1, WHRN, WIPF1, WNK4, WNT10A, WRN, WT1, WWP1, XAF1, XDH, XIAP, XPA, XPO1, YWHAB, YY1, ZC3H15, ZEB2,
ZIC3, ZMPSTE24, ZNF205

Gene set: caused
